# Golgi calcium ion transport

Organism: Sus scrofa
Source: Gene Ontology annotations
Aspect: biological process
Evidence codes: IBA biological aspect of ancestor; IEA electronic annotation

The directed movement of calcium ions (Ca2+) into, out of or within the Golgi apparatus.

Genes annotated directly (1):
- TMEM165 (transmembrane protein 165): involved in, IBA; IEA

Identifier: GO:0032472
Synonyms: Golgi calcium transport
Parent terms: is a calcium ion transport
